Gene list: PMC7086291 F2
Species: Homo sapiens
Database: Enrichr library PFOCR Pathways 2023
Study: PMC7086291
Set type: genes read from a pathway figure of a published paper
Resource: https://pfocr.wikipathways.org/

Genes (12):
- CDH5 (cadherin 5)
- MAK (male germ cell associated kinase)
- ITGB1 (integrin subunit beta 1)
- ITGB2 (integrin subunit beta 2)
- ITGB4 (integrin subunit beta 4)
- ITGAL (integrin subunit alpha L)
- JAM3 (junctional adhesion molecule 3)
- JAM2 (junctional adhesion molecule 2)
- MMP9 (matrix metallopeptidase 9)
- COIL (coilin)
- ICAM1 (intercellular adhesion molecule 1)
- ITGAM (integrin subunit alpha M)
